GO term: calcium ion transport
Species: Caenorhabditis elegans
Database: Gene Ontology annotations
Description: The directed movement of calcium (Ca) ions into, out of or within a cell, or between cells, by means of some agent such as a transporter or pore.
Identifier: GO:0006816
Synonyms: calcium transport
Parent terms: is a metal ion transport
Child terms with annotated genes: store-operated calcium entry (2); Golgi calcium ion transport (1); calcium ion import (11); calcium ion transmembrane transport (52); calcium ion import into cytosol (10)
Aspect: biological process
Evidence codes: IBA biological aspect of ancestor; IDA direct assay; IEA electronic annotation; IMP mutant phenotype

Genes annotated directly (6):
- unc-105 (Degenerin-like protein unc-105): involved in, IDA PMID:9655510
- pmr-1 (Calcium-transporting ATPase): involved in, IDA PMID:11134055; IEA
- spe-41 (Transient receptor ion channel domain-containing protein): involved in, IDA PMID:12914694; IMP PMID:12914694
- pkd-2 (Polycystin-2): involved in, IDA PMID:15862350
- mca-1 (Plasma membrane calcium-transporting ATPase mca-1): involved in, IDA PMID:9933625
- mca-3 (Calcium-transporting ATPase): involved in, IMP PMID:17343680

Genes annotated directly: involved in, IBA (59):
- acr-23 (Acetylcholine receptor monepantel-1;Betaine receptor acr-23)
- acr-21 (AcetylCholine Receptor)
- eat-2 (Neuronal acetylcholine receptor subunit eat-2)
- lev-1 (Acetylcholine receptor subunit beta-type lev-1)
- acr-24 (AcetylCholine Receptor)
- lgc-30 (Neurotransmitter-gated ion-channel ligand-binding domain-containing protein)
- acr-19 (AcetylCholine Receptor)
- lgc-4 (Ligand-gated ion channel 4)
- pbo-6 (Proton-gated ion channel subunit pbo-6)
- unc-29 (Acetylcholine receptor subunit beta-type unc-29)
- lgc-15 (Neurotransmitter-gated ion-channel ligand-binding domain-containing protein)
- acr-25 (AcetylCholine Receptor)
- acr-2 (Acetylcholine receptor subunit beta-type acr-2)
- lgc-12 (Ligand-Gated ion Channel)
- lgc-8 (Ligand-Gated ion Channel)
- ccb-2 (SH3 domain-containing protein)
- acr-15 (Acetylcholine receptor subunit alpha-type acr-15)
- acr-6 (AcetylCholine Receptor)
- des-2 (Acetylcholine receptor DES-2-like protein;Acetylcholine receptor subunit alpha-type des-2)
- ccb-1 (Guanylate kinase/L-type calcium channel beta subunit domain-containing protein)
- lgc-19 (Neur_chan_memb domain-containing protein;Neurotransmitter-gated ion-channel ligand-binding domain-containing protein)
- acr-14 (AcetylCholine Receptor)
- lgc-16 (Neurotransmitter-gated ion-channel ligand-binding domain-containing protein)
- lev-8 (AcetylCholine Receptor)
- lgc-11 (Neur_chan_LBD domain-containing protein)
- lgc-14 (Neurotransmitter-gated ion-channel ligand-binding domain-containing protein)
- deg-3 (Acetylcholine receptor subunit alpha-type deg-3)
- acr-9 (AcetylCholine Receptor)
- lgc-1 (Neur_chan_LBD domain-containing protein)
- acr-10 (AcetylCholine Receptor)
- lgc-31 (Neur_chan_memb domain-containing protein;Neurotransmitter-gated ion-channel transmembrane domain-containing protein)
- lgc-17 (Neurotransmitter-gated ion-channel ligand-binding domain-containing protein)
- lgc-13 (Neurotransmitter-gated ion-channel ligand-binding domain-containing protein)
- lgc-27 (Neurotransmitter-gated ion-channel ligand-binding domain-containing protein)
- acr-11 (AcetylCholine Receptor)
- lgc-21 (Neurotransmitter-gated ion-channel ligand-binding domain-containing protein)
- lgc-20 (Neurotransmitter-gated ion-channel ligand-binding domain-containing protein)
- unc-38 (Acetylcholine receptor subunit alpha-type unc-38)
- lgc-25 (Acetylcholine receptor-like protein cup-4)
- acr-7 (Acetylcholine receptor subunit alpha-type acr-7)
- unc-63 (Acetylcholine receptor subunit alpha-type unc-63)
- pbo-5 (Proton-gated ion channel subunit pbo-5)
- lgc-7 (Ligand-Gated ion Channel)
- cup-4 (Acetylcholine receptor-like protein cup-4)
- lgc-6 (Neurotransmitter-gated ion-channel ligand-binding domain-containing protein)
- lgc-29 (Neurotransmitter-gated ion-channel ligand-binding domain-containing protein)
- lgc-22 (ShKT domain-containing protein)
- lgc-10 (Neur_chan_LBD domain-containing protein)
- acr-20 (AcetylCholine Receptor)
- lgc-18 (Neurotransmitter-gated ion-channel ligand-binding domain-containing protein)
- acr-3 (Acetylcholine receptor subunit beta-type acr-3)
- acr-8 (AcetylCholine Receptor)
- lgc-26 (Acetylcholine receptor-like protein cup-4)
- lgc-9 (Neurotransmitter-gated ion-channel ligand binding domain protein)
- acr-18 (AcetylCholine Receptor)
- lgc-5 (Neurotransmitter-gated ion-channel ligand-binding domain-containing protein)
- acr-16 (Acetylcholine receptor subunit alpha-type acr-16)
- acr-17 (AcetylCholine Receptor;Neur_chan_memb domain-containing protein)
- acr-5 (Acetylcholine receptor subunit alpha-type acr-5)

Genes annotated directly: involved in, IEA (5):
- sca-1 (Calcium-transporting ATPase)
- ncx-2 (Calx-beta domain-containing protein;Sodium/calcium exchanger membrane region domain-containing protein)
- unc-68 (Ryanodine receptor)
- itr-1 (Inositol 1,4,5-trisphosphate receptor itr-1)
- ncx-3 (Calx-beta domain-containing protein)

Further genes annotated to more specific terms (37):
- ocr-2 (Ion transport domain-containing protein)
- mcu-1 (Calcium uniporter protein, mitochondrial)
- plc-2 (Phosphoinositide phospholipase C)
- stim-1 (Stromal interaction molecule 1)
- tag-120 (Transmembrane BAX inhibitor motif-containing protein 4)
- plc-3 (1-phosphatidylinositol 4,5-bisphosphate phosphodiesterase gamma plc-3)
- trp-4 (Ion transport domain-containing protein)
- letm-1 (Mitochondrial proton/calcium exchanger protein)
- mca-2 (Calcium-transporting ATPase)
- micu-1 (Calcium uptake protein 1 homolog, mitochondrial)
- trp-2 (Transient receptor ion channel domain-containing protein)
- tmbi-4 (Transmembrane BAX inhibitor motif-containing protein 4)
- tag-180 (VWFA domain-containing protein)
- clhm-1 (Calcium homeostasis modulator protein)
- F22B5.10 (Calcium load-activated calcium channel homolog)
- orai-1 (Protein orai)
- trp-1 (Transient receptor ion channel domain-containing protein;Transient-receptor-potential-like protein)
- stg-1 (STarGazin (mammalian calcium channel) homolog)
- K11H12.8 (Growth hormone-inducible transmembrane protein;Ilv operon leader peptide;uncharacterized protein)
- ncx-5 (Sodium/calcium exchanger membrane region domain-containing protein)
- egl-19 (Voltage-dependent L-type calcium channel subunit alpha)
- Y54F10AL.1 (GDT1 family protein)
- Y42H9AR.2 (Protein lifeguard 2)
- unc-2 (Voltage-dependent calcium channel type A subunit alpha-1)
- xbx-6 (Protein lifeguard 1-like)
- ocr-3 (Ion transport domain-containing protein)
- egl-8 (1-phosphatidylinositol 4,5-bisphosphate phosphodiesterase;1-phosphatidylinositol 4,5-bisphosphate phosphodiesterase beta egl-8;Phosphoinositide phospholipase C)
- plc-1 (1-phosphatidylinositol 4,5-bisphosphate phosphodiesterase epsilon-1;Phosphoinositide phospholipase C)
- ncx-4 (Sodium/calcium exchanger membrane region domain-containing protein)
- micu-3 (EF-hand domain-containing protein)
- ocr-1 (ANK_REP_REGION domain-containing protein;Ion transport domain-containing protein)
- pll-1 (Phosphoinositide phospholipase C)
- lov-1 (Location of vulva defective 1)
- ocr-4 (Ion transport domain-containing protein)
- emre-1 (Essential MCU regulator, mitochondrial)
- ncx-9 (Mitochondrial sodium/calcium exchanger protein)
- unc-36 (Voltage-dependent calcium channel unc-36)
